PMC8058711-thnov11p5831s3.xls-Kegg up-KEGG RIBOSOME
Homo sapiens, Enrichr library Rummagene signatures

Study: PMC8058711
Set type: gene sets mined from supplementary tables of open-access papers
Resource: https://rummagene.com/

Labelled up (85):
- FAU (FAU ubiquitin like and ribosomal protein S30 fusion)
- MRPL13 (mitochondrial ribosomal protein L13)
- RPL10A (ribosomal protein L10a)
- RPL11 (ribosomal protein L11)
- RPL12 (ribosomal protein L12)
- RPL13 (ribosomal protein L13)
- RPL13A (ribosomal protein L13a)
- RPL14 (ribosomal protein L14)
- RPL15 (ribosomal protein L15)
- RPL17 (ribosomal protein L17)
- RPL18 (ribosomal protein L18)
- RPL18A (ribosomal protein L18a)
- RPL19 (ribosomal protein L19)
- RPL21 (ribosomal protein L21)
- RPL22 (ribosomal protein L22)
- RPL22L1 (ribosomal protein L22 like 1)
- RPL23 (ribosomal protein L23)
- RPL23A (ribosomal protein L23a)
- RPL24 (ribosomal protein L24)
- RPL26 (ribosomal protein L26)
- RPL26L1 (ribosomal protein L26 like 1)
- RPL27 (ribosomal protein L27)
- RPL27A (ribosomal protein L27a)
- RPL28 (ribosomal protein L28)
- RPL29 (ribosomal protein L29)
- RPL3 (ribosomal protein L3)
- RPL30 (ribosomal protein L30)
- RPL31 (ribosomal protein L31)
- RPL32 (ribosomal protein L32)
- RPL34 (ribosomal protein L34)
- RPL35A (ribosomal protein L35a)
- RPL36 (ribosomal protein L36)
- RPL36A (ribosomal protein L36a)
- RPL36AL (ribosomal protein L36a like)
- RPL37 (ribosomal protein L37)
- RPL37A (ribosomal protein L37a)
- RPL37AP8 (ribosomal protein L37a pseudogene 8)
- RPL38 (ribosomal protein L38)
- RPL39 (ribosomal protein L39)
- RPL3L (ribosomal protein L3 like)
- RPL4 (ribosomal protein L4)
- RPL5 (ribosomal protein L5)
- RPL7 (ribosomal protein L7)
- RPL7A (ribosomal protein L7a)
- RPL8 (ribosomal protein L8)
- RPL9 (ribosomal protein L9)
- RPLP0 (ribosomal protein lateral stalk subunit P0)
- RPLP0P6 (ribosomal protein lateral stalk subunit P0 pseudogene 6)
- RPLP1 (ribosomal protein lateral stalk subunit P1)
- RPLP2 (ribosomal protein lateral stalk subunit P2)
- RPS10 (ribosomal protein S10)
- RPS11 (ribosomal protein S11)
- RPS12 (ribosomal protein S12)
- RPS13 (ribosomal protein S13)
- RPS15 (ribosomal protein S15)
- RPS15A (ribosomal protein S15a)
- RPS16 (ribosomal protein S16)
- RPS17 (ribosomal protein S17)
- RPS18 (ribosomal protein S18)
- RPS19 (ribosomal protein S19)
- RPS2 (ribosomal protein S2)
- RPS20 (ribosomal protein S20)
- RPS21 (ribosomal protein S21)
- RPS23 (ribosomal protein S23)
- RPS24 (ribosomal protein S24)
- RPS25 (ribosomal protein S25)
- RPS26 (ribosomal protein S26)
- RPS26P11 (ribosomal protein S26 pseudogene 11)
- RPS27 (ribosomal protein S27)
- RPS27A (ribosomal protein S27a)
- RPS27L (ribosomal protein S27 like)
- RPS28 (ribosomal protein S28)
- RPS29 (ribosomal protein S29)
- RPS3 (ribosomal protein S3)
- RPS3A (ribosomal protein S3A)
- RPS4X (ribosomal protein S4 X-linked)
- RPS5 (ribosomal protein S5)
- RPS6 (ribosomal protein S6)
- RPS7 (ribosomal protein S7)
- RPS8 (ribosomal protein S8)
- RPS9 (ribosomal protein S9)
- RPSA (ribosomal protein SA)
- RPSA2 (ribosomal protein SA 2)
- RSL24D1 (ribosomal L24 domain containing 1)
- UBA52 (ubiquitin A-52 residue ribosomal protein fusion product 1)
